Organism: Drosophila melanogaster
Source: FlyBase phenotype annotations (phenotypic class, or the anatomical structure affected)

Genes whose perturbation gives this phenotype (1):
- SoxN (SoxNeuro): SoxN<GA1192> PMID:12183372

Further genes annotated to more specific terms (16):
- N (Notch)
- hh (hedgehog)
- mid (midline)
- mam (mastermind)
- tgo (tango)
- nab (nab)
- sqz (squeeze)
- brk (brinker)
- sim (single-minded)
- Antp (Antennapedia)
- jing (jing)
- wg (wingless)
- oc (ocelliless)
- cas (castor)
- pdm2 (POU domain protein 2)
- sli (slit)

Phenotype: stage 4 neuroblast
A neuroblast delaminating in the fourth wave of neuroblast delamination from the ventral neurectoderm. This wave begins during embryonic stage 11, ending in late stage 11. The S4 neuroblasts delaminate into columns in between the existing intermediate and lateral columns of neuroblasts (Doe, 1992).
Identifier: FBbt:00001409
Parent terms: is a neuroblast
Child terms with annotated genes: neuroblast NB2-1 (2); neuroblast NB2-4 (4); neuroblast NB4-4 (1); neuroblast NB5-4 (3); neuroblast MNB (7); neuroblast NB3-3 (8)
